Organism: Homo sapiens
Source: miEAA, HMDD precursor

microRNAs (21):
- hsa-mir-19b-1
- hsa-mir-203a
- hsa-mir-155
- hsa-mir-663a
- hsa-mir-451a
- hsa-mir-223
- hsa-mir-92a-1
- hsa-mir-19a
- hsa-mir-711
- hsa-mir-92a-2
- hsa-mir-17
- hsa-mir-16-2
- hsa-mir-326
- hsa-mir-20a
- hsa-mir-18a
- hsa-mir-16-1
- hsa-mir-150
- hsa-mir-3662
- hsa-mir-205
- hsa-mir-142
- hsa-mir-19b-2

microRNA set: Leukemia-Lymphoma, Adult T-Cell
